Organism: Homo sapiens
Source: ChEA3 tissue library, colon
Content: genes co-expressed with the factor in samples of this tissue

Co-expressed genes (300):
MRPL4, CCAR2, RUVBL1, GRWD1, SAC3D1, ARMC6, UBE2M, KEAP1, HSPBP1, PELP1, TUT1, TRMU, DHX30, NOP16, TCOF1, SAE1, EBNA1BP2, NAT9, CCDC137, CNNM3, CHERP, PSMC3, SETD1A, CIZ1, MED24,
MLST8, MEN1, GALK1, FNTB, SCAMP3, IPO4, HNRNPL, NMT1, SNRPF, TUFM, GPSM1, CUEDC2, NOC4L, CCDC124, RNF126, DHX37, PRKCSH, PEMT, PSRC1, GPS1, WRNIP1, ADISSP, DCLRE1B, ELAC2, POLE3,
MRPL37, SNAPC4, ASF1B, FXR2, FDX2, SF3A2, C19orf47, PROSER2, TRMT112, NLE1, YDJC, PES1, LSM4, PDCD2L, SH3GL1, PSMB5, FARSA, CASKIN2, ERCC3, MON1A, PKN3, C1QBP, LHPP, MYBBP1A, PYCR2,
MIIP, KLC2, SNRPD2, PPP1CA, XAB2, B4GALT2, DBN1, CHAF1A, SGTA, PSME3, CCDC86, COLGALT1, RANGAP1, AURKB, MRPS26, KRI1, ATAD3A, PAF1, LRRC47, SF3B2, PTPN23, ANKRD39, SMARCD2, TRMT61A, LONP1,
EIF5A, RTN2, SMPD4, RPLP2, VARS1, TREX2, TMEM52, INTS15, NOB1, EXOSC4, GNB3, MED10, XRCC3, LIG1, TRAIP, CD320, PPAN, IMP4, NUMBL, DUS3L, PUSL1, KIF22, LDLRAD3, PRMT1, SLC25A22,
PLOD1, PPIB, RNF208, ABCF2, AP2M1, TIMM44, MRM3, SLX9, URB2, FANCA, SPOUT1, C1orf35, POMGNT2, CARM1, EXOSC10, RARG, TMEM201, SLC2A4RG, ACD, CFAP298, SSRP1, GIT1, H2AX, THAP7, STARD3,
POLR2L, PPAN-P2RY11, PCYOX1L, RPL35, CCDC9, TACC3, NOP2, NACC1, MCAT, RRP9, N4BP3, SCYL1, HSPE1, ALYREF, TRIM28, TPRA1, PAK1IP1, CLUH, ALKBH2, PTGES2, USP5, FANCE, TRAF2, IRF2BP1, PPP5C,
NCLN, NME1, TLCD3A, TKT, MRTO4, NDUFAF2, RPS6KA4, CTU2, ZC3H18, BYSL, GOT2, CCNB1, NDOR1, TRAP1, NOC2L, YJU2, PA2G4, PDRG1, POP7, PPRC1, U2AF2, PCBD1, PSMD14, RUVBL2, NAT10,
INPP5E, NCDN, THOP1, DDX31, KHSRP, POLD1, PUF60, HSF1, OXLD1, INCENP, DPCD, PLK1, ZNHIT2, TP73, ILF3, PEX10, GTF2H4, RAB3IL1, ANKRD13B, TUBG1, SLC19A1, CCNE1, DDX54, PHRF1, SMARCB1,
STK32C, ZNF48, WDR5, NUP93, TAF6, DCTPP1, AHSA1, RCE1, CTU1, LYAR, SMARCD1, MYBL2, AIRIM, SDF2L1, POLRMT, PLOD3, ARL8A, TMEM25, RPS19BP1, AAMP, GEMIN4, FAF2, FTSJ1, RPAP1, TMED1,
AC008268.2, TEAD4, SAFB, SRM, PARS2, PET117, TOP1MT, USP39, SNRPB, RAVER1, ALOX12B, STIP1, CYC1, BCORL1, LRRC45, RRP1, RPL26L1, MIER2, POLR3D, ARMC7, MCIDAS, IFRD2, FBRSL1, TEDC2, SLC4A2,
LSM2, MANBAL, RAD54L, PTPMT1, ZNF428, CDCA5, MRPS2, CNFN, POLR3H, FTSJ3, TYMS, PPP1R14B, TBL2, WDR4, SMNDC1, PRR7, UHRF1, CCDC34, CPLANE2, ZNF696, HPS6, ILKAP, CNOT3, PPM1G, ORC1

Transcription factor: ZNF777 (zinc finger protein 777)
